Gene set: SCC4
Species: Homo sapiens
Database: Harmonizome dataset CCLE Cell Line Gene Mutation Profiles
Description: Human squamous cell carcinoma cell line; established from the squamous cell carcinoma of the tongue from a 55-year-old man after radio- and chemotherapy in 1980. (BRENDA Tissue and Enzyme Source Ontology, BTO_0003775)
Set type: cell line
Association: gene-cell line associations by mutation of gene in cell line
Measurement: gene mutation by hybrid capture sequencing

Genes (93):
- LRP1B (LDL receptor related protein 1B)
- EPHB3 (EPH receptor B3)
- PLD1 (phospholipase D1)
- EPHA6 (EPH receptor A6)
- ADAM28 (ADAM metallopeptidase domain 28)
- CDK14 (cyclin dependent kinase 14)
- HIF1A (hypoxia inducible factor 1 subunit alpha)
- SMG1 (SMG1 nonsense mediated mRNA decay associated PI3K related kinase)
- GSDME (gasdermin E)
- CDK11B (cyclin dependent kinase 11B)
- BMP4 (bone morphogenetic protein 4)
- FGFR3 (fibroblast growth factor receptor 3)
- SIRT1 (sirtuin 1)
- TP53 (tumor protein p53)
- MYLK (myosin light chain kinase)
- CEP43 (centrosomal protein 43)
- NSD1 (nuclear receptor binding SET domain protein 1)
- BIRC6 (baculoviral IAP repeat containing 6)
- MAP3K1 (mitogen-activated protein kinase kinase kinase 1)
- MAP3K14 (mitogen-activated protein kinase kinase kinase 14)
- ITGB1 (integrin subunit beta 1)
- FSCB (fibrous sheath CABYR binding protein)
- EDN1 (endothelin 1)
- ESR2 (estrogen receptor 2)
- CHD9 (chromodomain helicase DNA binding protein 9)
- KIAA1549 (KIAA1549)
- NF1 (neurofibromin 1)
- CASP4 (caspase 4)
- TNNI3K (TNNI3 interacting kinase)
- RFC4 (replication factor C subunit 4)
- STAT5A (signal transducer and activator of transcription 5A)
- MECOM (MDS1 and EVI1 complex locus)
- RECQL4 (RecQ like helicase 4)
- MAP3K4 (mitogen-activated protein kinase kinase kinase 4)
- FZD1 (frizzled class receptor 1)
- KMT2C (lysine methyltransferase 2C)
- LMNA (lamin A/C)
- RAPGEF2 (Rap guanine nucleotide exchange factor 2)
- CACNB2 (calcium voltage-gated channel auxiliary subunit beta 2)
- MAGEB16 (MAGE family member B16)
- FLI1 (Fli-1 proto-oncogene, ETS transcription factor)
- MAPKBP1 (mitogen-activated protein kinase binding protein 1)
- NEK3 (NIMA related kinase 3)
- TRPS1 (transcriptional repressor GATA binding 1)
- PGGT1B (protein geranylgeranyltransferase type I subunit beta)
- MAF (MAF bZIP transcription factor)
- LDLR (low density lipoprotein receptor)
- MCM3AP-AS1 (MCM3AP antisense RNA 1)
- NR1H2 (nuclear receptor subfamily 1 group H member 2)
- ZMYND10 (zinc finger MYND-type containing 10)
- TMEM123 (transmembrane protein 123)
- CREB3L2 (cAMP responsive element binding protein 3 like 2)
- HNF1A (HNF1 homeobox A)
- GUCY2C (guanylate cyclase 2C)
- FMN2 (formin 2)
- AKAP12 (A-kinase anchoring protein 12)
- GOPC (golgi associated PDZ and coiled-coil motif containing)
- FASLG (Fas ligand)
- MLLT6 (MLLT6, PHD finger containing)
- DACH1 (dachshund family transcription factor 1)
- TNKS2 (tankyrase 2)
- TLK1 (tousled like kinase 1)
- ADAM17 (ADAM metallopeptidase domain 17)
- ADGRG4 (adhesion G protein-coupled receptor G4)
- STK31 (serine/threonine kinase 31)
- PRKDC (protein kinase, DNA-activated, catalytic subunit)
- TLR3 (toll like receptor 3)
- RABEP1 (rabaptin, RAB GTPase binding effector protein 1)
- CLTCL1 (clathrin heavy chain like 1)
- TRIP11 (thyroid hormone receptor interactor 11)
- EPHA2 (EPH receptor A2)
- RALGDS (ral guanine nucleotide dissociation stimulator)
- NCAM1 (neural cell adhesion molecule 1)
- MIF (macrophage migration inhibitory factor)
- STK25 (serine/threonine kinase 25)
- ILK (integrin linked kinase)
- PRKAA1 (protein kinase AMP-activated catalytic subunit alpha 1)
- GRIA3 (glutamate ionotropic receptor AMPA type subunit 3)
- GRB7 (growth factor receptor bound protein 7)
- LETM2 (leucine zipper and EF-hand containing transmembrane protein 2)
- FN1 (fibronectin 1)
- ALPK1 (alpha kinase 1)
- SSU72 (SSU72 homolog, RNA polymerase II CTD phosphatase)
- DDR2 (discoidin domain receptor tyrosine kinase 2)
- VEGFC (vascular endothelial growth factor C)
- MAML3 (mastermind like transcriptional coactivator 3)
- RIMS2 (regulating synaptic membrane exocytosis 2)
- ITPR2 (inositol 1,4,5-trisphosphate receptor type 2)
- PAX3 (paired box 3)
- NCOA3 (nuclear receptor coactivator 3)
- KLK7 (kallikrein related peptidase 7)
- ALPK2 (alpha kinase 2)
- AKAP9 (A-kinase anchoring protein 9)
